# Elevated circulating CCL18 concentration

Organism: Homo sapiens
Source: Human Phenotype Ontology gene annotations

The concentration of CCL18 in the blood circulation is above the upper limit of normal.

Genes with this phenotype in their diseases (2):
- SCARB2 (scavenger receptor class B member 2): Gaucher disease type 1 (ORPHA:77259, occasional)
- GBA1 (glucosylceramidase beta 1): Gaucher disease type 1 (ORPHA:77259, occasional)

Identifier: HP:0032640
Synonyms: Elevated C-C motif chemokine 18 concentration; Elevated C-C motif chemokine 18 level; Elevated C-C motif chemokine 18 level in blood; Increased C-C motif chemokine 18 concentration; Increased C-C motif chemokine 18 level; Increased C-C motif chemokine 18 level in blood
Parent terms: is a Abnormal circulating protein concentration
